GO0051444 negative regulation of ubiquitin protein ligase activity
Rattus norvegicus, miEAA, miRWalk GO mature

microRNAs (1):
rno-miR-134-5p
